microRNA set: UGAGUCU
Species: Homo sapiens
Database: miEAA, miRBase Seed family mature

microRNAs (1):
hsa-miR-627-5p
